# WAY-345114

Organism: Homo sapiens
Source: Probes & Drugs

Targets (6):
- ALDH1A1 (aldehyde dehydrogenase 1 family member A1): biochemical pActivity 5.9
- ALDOA (aldolase, fructose-bisphosphate A): biochemical pActivity 4.0
- FBXO3 (F-box protein 3): biochemical pActivity 4.72
- FFP: biochemical pActivity 4.25
- GAA (alpha glucosidase): biochemical pActivity 4.55
- MAPT (microtubule associated protein tau): biochemical pActivity 4.65
